Cancer cell, Lung, Lung adenocarcinoma
Homo sapiens, CellMarker 2.0

Cell Ontology: CL:0001064
Papers: GOLPH3/CKAP4 promotes metastasis and tumorigenicity by enhancing the secretion of exosomal WNT3A in non-small-cell lung cancer. Cell death & disease 2021 (PMID 34671013)
Tissue: Lung
Condition: Lung adenocarcinoma

Marker genes (1):
- MUC1 (mucin 1, cell surface associated): experiment (PMID 34671013)
